Disease: biliary tract benign neoplasm
Species: Xenopus tropicalis
Database: Alliance of Genome Resources disease annotations
Description: A hepatobiliary benign neoplasm located in the biliary tract.
Identifier: DOID:0050625
Synonyms: biliary tract neoplasms; extrahepatic bile duct neoplasm; neoplasm of extrahepatic bile ducts; tumor of the extrahepatic bile duct
Parent terms: is a hepatobiliary benign neoplasm; is a biliary tract disease
Child terms with annotated genes: common bile duct neoplasm (8); Bile Duct Neoplasms (137)
Evidence codes: IEA electronic annotation

Associated genes (19):
- alb (albumin): implicated via orthology, IEA based on ALB (Hsa)
- asph (aspartate beta-hydroxylase): marker via orthology, IEA based on ASPH (Hsa)
- ctps1 (CTP synthase 1): marker via orthology, IEA based on CTPS1 (Hsa)
- faslg (Fas ligand): marker via orthology, IEA based on FASLG (Hsa)
- fscn1 (fascin actin-bundling protein 1): marker via orthology, IEA based on FSCN1 (Hsa)
- hgf (hepatocyte growth factor): marker via orthology, IEA based on HGF (Hsa)
- il6 (interleukin 6): marker via orthology, IEA based on IL6 (Hsa)
- LOC108647333 (mucin-2-like): marker via orthology, IEA based on MUC5AC (Hsa)
- LOC116412004 (mucin-16-like): marker via orthology, IEA based on MUC16 (Hsa)
- mdm2 (MDM2 proto-oncogene): marker via orthology, IEA based on MDM2 (Hsa)
- met (MET proto-oncogene, receptor tyrosine kinase): marker via orthology, IEA based on MET (Hsa)
- mgmt (O-6-methylguanine-DNA methyltransferase): marker via orthology, IEA based on MGMT (Hsa)
- mki67 (marker of proliferation Ki-67): marker via orthology, IEA based on MKI67 (Hsa)
- mtap (methylthioadenosine phosphorylase): implicated via orthology, IEA based on MTAP (Hsa)
- muc1 (mucin 1, cell surface associated): implicated via orthology, IEA based on MUC1 (Hsa)
- muc4.2 (mucin 4 gene 2): marker via orthology, IEA based on MUC4 (Hsa)
- muc5ac (mucin 5AC, oligomeric mucus/gel-forming): marker via orthology, IEA based on MUC5AC (Hsa)
- ncam1 (neural cell adhesion molecule 1): marker via orthology, IEA based on NCAM1 (Hsa) | implicated via orthology, IEA based on NCAM1 (Hsa)
- runx3 (RUNX family transcription factor 3): implicated via orthology, IEA based on RUNX3 (Hsa)

Further genes annotated to more specific terms (119):
rnf43, prss2, LOC116412104, prex2, pawr, LOC100487812, epor, LOC100497756, foxp3, ptgds, apob, nos2, ttr, LOC116409832, krt7, LOC100495470, muc4, braf, sox17a, LOC116406450, LOC100495232, alox5, LOC100488106, slc7a5, thbs1,
mmp2, fut2, prss1, smad4, slc4a4, epo, kmt2c, cyct, wdhd1, apoe, wnt9a, ppia, LOC100497569, runx1, prss56, ppp3ca, mthfr, apc, cdkn2b, nr1h4, abcc2, fut1, LOC100485319, osbp2, adrb2,
muc6, mmp9.2, slc60a1, idh2, socs3, atg101, lrp1b, tnc, notch1, anxa2, tymp, ptgs2, panx2, ugt1a1, ogg1, LOC101730710, pir, gata6, LOC100498083, muc17, arid1a, idh1, LOC101730988, XB990108, sox17b,
hdac6, tep1, LOC100494747, il1r2, LOC100490280, LOC100498223, LOC105945797, fas, gstm1, LOC105948365, xpo1, bap1, kras, pbrm1, LOC100485197, LOC100485356, LOC100490385, ins, cst8, becn1, LOC100498375, rassf8, hsp90ab1, ezh2, sox2,
cycs, muc2, LOC101730924, LOC100492329, try10, LOC100485405, hsp90aa1, tgfbr2, tgfb1, il4r, pten, XB22062350, kit, XB5857568, fgf2, LOC496623, rac1, tjp1, apoa1
